Organism: Homo sapiens
Source: miEAA, miRWalk GO mature

microRNAs (22):
hsa-miR-130b-3p, hsa-let-7g-5p, hsa-miR-622, hsa-miR-193b-3p, hsa-miR-17-5p, hsa-miR-215-5p, hsa-miR-126-3p, hsa-miR-148b-3p, hsa-miR-18a-3p, hsa-miR-192-5p, hsa-miR-124-3p, hsa-miR-155-5p, hsa-miR-181c-5p, hsa-miR-181b-5p, hsa-miR-25-3p, hsa-miR-96-5p, hsa-miR-217-5p, hsa-let-7a-5p, hsa-miR-93-5p, hsa-miR-423-3p, hsa-miR-143-3p, hsa-miR-181a-5p

microRNA set: GO0030275 lrr domain binding
